Organism: Dictyostelium discoideum
Source: Gene Ontology annotations
Aspect: cellular component
Evidence codes: IDA direct assay; IEA electronic annotation

Genes annotated directly (6):
- myoB (class I myosin): is active in, IDA PMID:31774725 | located in, IEA
- myoE (class I myosin): located in, IDA PMID:31774725
- myoF (class I myosin): located in, IDA PMID:31774725
- myoD (class I myosin): located in, IDA PMID:31774725; IEA
- myoC (class I myosin): is active in, IDA PMID:31774725
- mlcD (hypothetical protein): part of, IDA PMID:31774725

GO term: actin wave
A cellular anatomical entity that is part of the actin cytoskeleton and results in a wave-like propagation of actin networks. It consists of dynamic structures traveling on the ventral (substrate-attached) side of the cell during cell migration, cytokinesis, adhesion and neurogenesis.
Identifier: GO:0062201
Parent terms: is a cellular anatomical structure; part of actin cytoskeleton
